Elevated circulating follicle stimulating hormone level
Homo sapiens, Enrichr library DisGeNET

Set type: genes associated with a disease
Resource: https://www.disgenet.org

Genes (22):
- DMRT3 (doublesex and mab-3 related transcription factor 3)
- GATA4 (GATA binding protein 4)
- WWOX (WW domain containing oxidoreductase)
- MAP3K1 (mitogen-activated protein kinase kinase kinase 1)
- NSMCE2 (NSE2 SUMO ligase component of SMC5/6 complex)
- KISS1R (KISS1 receptor)
- SRY (sex determining region Y)
- AR (androgen receptor)
- CBX2 (chromobox 2)
- NR5A1 (nuclear receptor subfamily 5 group A member 1)
- ZFPM2 (zinc finger protein, FOG family member 2)
- MCM8 (minichromosome maintenance 8 homologous recombination repair factor)
- VAMP7 (vesicle associated membrane protein 7)
- CNBP (CCHC-type zinc finger nucleic acid binding protein)
- NR0B1 (nuclear receptor subfamily 0 group B member 1)
- SOX9 (SRY-box transcription factor 9)
- CYP17A1 (cytochrome P450 family 17 subfamily A member 1)
- ERCC6 (ERCC excision repair 6, chromatin remodeling factor)
- CYB5A (cytochrome b5 type A)
- HSD3B2 (hydroxy-delta-5-steroid dehydrogenase, 3 beta- and steroid delta-isomerase 2)
- CYP11A1 (cytochrome P450 family 11 subfamily A member 1)
- WT1 (WT1 transcription factor)
